# Isometric tremor

Organism: Homo sapiens
Source: Human Phenotype Ontology gene annotations

An isometric tremor occurs with muscle contraction against a rigid stationary object (e.g., when making a fist).

Genes with this phenotype in their diseases (2):
- RNU2-2 (RNA, U2 small nuclear 2): developmental and epileptic encephalopathy 119 (OMIM:621304, 1/1)
- SPTBN1 (spectrin beta, non-erythrocytic 1): developmental delay, impaired speech, and behavioral abnormalities (OMIM:619475, 1/29)

Identifier: HP:0030185
Parent terms: is a Action tremor
